# TE8

Organism: Homo sapiens
Source: Enrichr library DepMap WG CRISPR Screens Broad CellLines 2019
Set type: genes whose CRISPR knockout reduces the fitness of a cancer cell line
Resource: https://depmap.org/

Genes (338):
ABCG1 ABHD17A ABT1 ACTR5 ADAR ADAT3 AEBP1 AGAP2 ALDH18A1 ALDH3B2 ALG8 ANKRD52 APC ARHGEF7 ARMC5 ARMC6 ASCL5 ATP1B3 ATP5F1A ATP5PF ATP5PO ATXN7L3 B4GALT3 BET1 BIRC2
BPTF BRAT1 BRD2 BTAF1 C16orf86 CAB39 CAPS CASZ1 CCDC12 CCDC137 CCDC184 CCDC51 CCNC CD2BP2 CDK12 CDK13 CDK4 CDK8 CEBPB CENPP CEP135 CEP152 CHKA CHLSN CHTOP
CIT CLK2 CMIP CNP CNPY2 COG6 COX6A1 COXFA4L2 CPAMD8 CPAP CRAMP1 CREBBP CS CSDE1 CTDNEP1 CWC25 CYFIP1 CYP4F11 DCAF15 DDA1 DDN DDX39B DET1 DHX29 DIDO1
DIS3L DLG5 DMRTA2 DNMT1 DOLPP1 DPPA3 DPPA5 DROSHA E2F1 EED EGFR EIF3J EP300 EPC1 EPC2 ESCO2 EXT1 EXT2 FADD FBXW11 FDX2 FGFR1 FIBP FIS1 FOSB
FOXL2 FOXM1 GAB1 GABPB1 GATAD2A GEMIN2 GML GOLGA6L6 GOLGA8N GPHRA GTF2F1 GTF2H2 GTF2IRD2 GTF3C3 GTSE1 H2AC14 H2AC18 H2AC7 H2BC10 H2BC15 H2BC18 H2BC21 H2BC3 H3C1 H3C11
HES1 HSPA13 IGF1R IHO1 INO80B INTS12 IPO5 IRS2 ISYNA1 ITGA6 ITGB1 JKAMP JUNB KCNJ4 KCTD10 KCTD5 KDSR KIF18B KLF5 KLF7 KLHDC8A KLHL40 KMT2D KNTC1 KPNA6
KRAS KRT17 KRTAP15-1 KRTCAP2 LARP1 LCMT1 LEMD2 LIN52 LIN54 LINC02875 LLPH LRP5 LST1 LTBP3 LYPD2 MAEA MAFK MAPK14 MARCHF5 MARCHF9 MBNL1 MCRS1 MED23 MED24 MEX3A
MGA MGAT1 MIB1 MINDY1 MRM2 MRPL1 NAGLU NAMPT NDUFB7 NDUFS8 NEMF NEUROG3 NISCH NPC1L1 NPIPB5 NUP50 NUP58 OGDH OGFR OPA1 OSBP OST4 OTX1 PAICS PALB2
PARN PARP10 PCIF1 PCNX3 PDCL PGPEP1 PHKG1 PIAS1 PIK3CA PITRM1 PMM2 POC1A POLQ POM121C PPIAL4D PPIAL4G PPME1 PPP1R14B PPP2R2A PPP6R3 PRKAR2A PSAT1 PTCD1 PTK6 PTP4A1
QRICH1 RAB10 RAB4A RAB7A RAC3 RANBP3 RBM33 RBSN RBX1 REXO2 RFFL RHPN1 RND1 RNF103 RPIA RPRD2 RPUSD3 RXRA SACK1H SAMD4B SAP130 SCNM1 SCRT1 SEPHS1 SGPP1
SHOC2 SLC35B2 SLC39A10 SLC3A2 SLC4A5 SLC4A7 SLC68A1 SMARCA4 SMARCA5 SMARCC1 SMG8 SMUG1 SNRPA SNRPB2 SOCS3 SOS1 SP1 SPDYE1 SPDYE2 SPNS1 SPTSSA SSB ST20 STN1 STT3A
STT3B SUPT20H SUZ12 SYNPO2L SYT15 TADA1 TADA2B TAF1A TAF5L TAF6L TBL1XR1 TDP2 TEAD3 TEPSIN TFAP4 TGFBR1 TGFBR2 TIMM17A TIPRL TM2D2 TM7SF2 TM9SF2 TMEM165 TMEM240 TMT1A
TMX1 TOX4 TP63 TRAF2 TREML2 TRIR TRMT6 TUBA1A TVP23C TWF1 TYW1B UBE2C UBE2J2 UBE3D UCHL5 UMPS UQCC2 USE1 UTP6 VPS26A VPS45 VPS52 VPS72 WBP1L WBP4
WDR48 WDR54 WDR83OS WWTR1 ZBTB7A ZC3H3 ZC3HC1 ZFTRAF1 ZNF133 ZNF367 ZNF629 ZNF728 ZNHIT1
